Opiate dependence
Homo sapiens, Enrichr library Jensen DISEASES

Set type: genes associated with a disease
Resource: http://diseases.jensenlab.org/

Genes (10):
- BDNF (brain derived neurotrophic factor)
- CCKBR (cholecystokinin B receptor)
- CREB1 (cAMP responsive element binding protein 1)
- GRIN2A (glutamate ionotropic receptor NMDA type subunit 2A)
- GRIN2B (glutamate ionotropic receptor NMDA type subunit 2B)
- NPFF (neuropeptide FF-amide peptide precursor)
- NPFFR1 (neuropeptide FF receptor 1)
- OPRM1 (opioid receptor mu 1)
- PENK (proenkephalin)
- SLC6A4 (solute carrier family 6 member 4)
